glucose 6-phosphate:phosphate antiporter activity
Rattus norvegicus, Gene Ontology annotations

Enables the transfer of a solute or solutes from one side of a membrane to the other according to the reaction: glucose 6-phosphate(out) + phosphate(in) = glucose 6-phosphate(in) + phosphate(out).

Identifier: GO:0061513
Synonyms: glucose 6-phosphate:inorganic phosphate antiporter activity
Parent terms: is a glucose-6-phosphate transmembrane transporter activity; is a hexose-phosphate:phosphate antiporter activity
Aspect: molecular function
Evidence codes: IBA biological aspect of ancestor; IEA electronic annotation; ISO sequence orthology

Genes annotated directly (3):
- Slc37a2 (solute carrier family 37 member 2): enables, IEA; IBA; ISO
- Slc37a4 (solute carrier family 37 member 4): enables, IBA; IEA; ISO
- Slc37a1 (solute carrier family 37 member 1): enables, IEA; ISO

Shown not to apply (1):
- Slc37a3 (solute carrier family 37, member 3): enables, ISO
